Relations of Homo sapiens IQGAP1 in curated interaction databases, through Pathway Commons

IQGAP1 interacts with A1BG (BIND) [PMID 16141075]; AAR2 (BioGRID) [PMID 28515276]; ABCE1 (BioGRID) [PMID 25659154]; ABLIM1 (IntAct/BioGRID) [PMID 26496610]; ACIN1 (BioGRID) [PMID 27684187]; ACTA1 (HPRD) [PMID 9199170]; ACTB (IntAct/BioGRID) [PMID 9368021, 16179592, 22662192, 25928398, 26496610, 35831314]; ACTG1 (IntAct/BioGRID) [PMID 9368021, 26496610]; ACTN1 (IntAct/BioGRID) [PMID 26496610]; ACTN4 (IntAct/BioGRID) [PMID 22662192, 26496610]; ACTR2 (IntAct/BioGRID) [PMID 26496610]; ACTR3 (IntAct/BioGRID) [PMID 26496610]; ADD1 (IntAct/BioGRID) [PMID 26496610]; ADRM1 (BioGRID) [PMID 35831314]; AFAP1 (IntAct/BioGRID) [PMID 26496610]; AGR2 (BioGRID) [PMID 30575818]; AHCY (IntAct) [PMID 28877994]; AHSA1 (BioGRID) [PMID 22504172]; AIMP1 (BioGRID/HPRD) [PMID 9368021, 22863883]; AIMP2 (BioGRID) [PMID 22863883]; AKAP5 (BioGRID/HPRD) [PMID 12938160]; AKT1 (BioGRID) [PMID 22328503]; ALYREF (BioGRID) [PMID 27684187]; ANKRD11 (IntAct/BioGRID) [PMID 30021884]; ANLN (BioGRID) [PMID 31586073].
IQGAP1 interacts with ANTXR2 (IntAct) [PMID 20711500]; ANXA2 (IntAct/BioGRID) [PMID 26496610]; ANXA5 (BioGRID) [PMID 26344197]; AP2A1 (IntAct/BioGRID) [PMID 26496610]; AP2A2 (IntAct/BioGRID) [PMID 26496610]; AP2M1 (BioGRID) [PMID 19380743]; APC (BIND/HPRD) [PMID 15572129]; API5 (BioGRID) [PMID 35831314]; ARF6 (IntAct/BioGRID) [PMID 17353931, 34079125]; ARHGAP11A (IntAct/BioGRID) [PMID 26496610]; ARHGAP21 (IntAct/BioGRID) [PMID 26496610]; ARHGEF17 (IntAct/BioGRID) [PMID 26496610]; ARIH1 (BioGRID) [PMID 27565346]; ARPC2 (IntAct/BioGRID) [PMID 26496610]; ARPC3 (IntAct/BioGRID) [PMID 26496610]; ARPC4 (IntAct/BioGRID) [PMID 26496610]; ARPC5L (IntAct/BioGRID) [PMID 26496610]; ASCC3 (IntAct/BioGRID) [PMID 26496610]; ATP1A1 (BioGRID) [PMID 35681168]; ATXN3 (BioGRID) [PMID 30455355]; BAP1 (BioGRID) [PMID 35446349]; BASP1 (IntAct/BioGRID) [PMID 26496610]; BCAR1 (IntAct) [PMID 28007913]; BCLAF1 (BioGRID) [PMID 27684187]; BIRC3 (BioGRID) [PMID 30948266].
IQGAP1 interacts with BMI1 (IntAct/BioGRID) [PMID 34316702]; BMP2K (IntAct/BioGRID) [PMID 26496610]; BMX (IntAct/BioGRID) [PMID 31980649]; BRAF (IntAct/DIP/BioGRID) [PMID 17563371, 18567582, 27034005, 27684187]; BRCA1 (BioGRID) [PMID 26831064]; BRD4 (BioGRID) [PMID 32416067]; BRD7 (BioGRID) [PMID 30940648]; BZW1 (BioGRID) [PMID 35831314]; C11orf52 (BioGRID) [PMID 34079125]; C1QBP (BioGRID) [PMID 35831314]; C1orf131 (BioGRID) [PMID 26472760]; C1orf35 (BioGRID) [PMID 33961781]; C9orf78 (BioGRID) [PMID 35241646]; CALM1 (IntAct/BioGRID/HPRD) [PMID 8670801, 11734550, 12446675, 18567582, 22519731, 26496610 and 3 more]; CALM2 (IntAct/BioGRID/HPRD) [PMID 8670801, 11734550, 12446675, 18567582, 22519731, 26496610 and 3 more]; CALM3 (IntAct/BioGRID/HPRD) [PMID 8670801, 11734550, 12446675, 18567582, 22519731, 26496610 and 3 more]; CALML3 (BioGRID) [PMID 33961781]; CAMK2G (IntAct/BioGRID) [PMID 26496610]; CAPZA2 (IntAct/BioGRID) [PMID 26496610]; CAPZB (IntAct/BioGRID) [PMID 26496610]; CASP3 (BIND) [PMID 16179924]; CASP6 (BIND) [PMID 16179924]; CASP7 (BIND) [PMID 16179924]; CASP8 (BIND) [PMID 16179924]; CBL (BioGRID) [PMID 19380743].
IQGAP1 interacts with CCAR2 (BioGRID) [PMID 22863883]; CCDC8 (BioGRID) [PMID 24711643]; CCNF (BioGRID) [PMID 36114006]; CCT2 (BioGRID) [PMID 22863883]; CD177 (IntAct) [PMID 21193407]; CD2AP (IntAct) [PMID 22662192]; CD44 (BioGRID) [PMID 15655247]; CDC42 (IntAct/DIP/BioGRID/HPRD) [PMID 8670801, 8702968, 8798539, 9182573, 9535855, 12110184 and 11 more]; CDC5L (IntAct/BioGRID) [PMID 20467437]; CDH1 (BioGRID/HPRD) [PMID 10608854, 25468996]; CDH2 (IntAct/DIP) [PMID 17098867]; CDK1 (BioGRID) [PMID 25928398]; CDK15 (IntAct/BioGRID) [PMID 28514442]; CDK2 (BioGRID) [PMID 21319273, 25928398]; CDK4 (IntAct/BioGRID) [PMID 26496610]; CDK9 (BioGRID) [PMID 26209609, 27684187]; CDKN2A (IntAct/BioGRID) [PMID 26496610]; CEP57 (BioGRID) [PMID 23443559]; CEP76 (BioGRID) [PMID 23443559]; CEPT1 (IntAct/BioGRID) [PMID 26496610]; CFL1 (IntAct/BioGRID) [PMID 26496610]; CFL2 (IntAct/BioGRID) [PMID 26496610]; CFTR (IntAct) [PMID 29924966, 36012204]; CGN (IntAct/BioGRID) [PMID 26496610]; CHD3 (BioGRID) [PMID 28977666].
IQGAP1 interacts with CHD4 (IntAct/BioGRID) [PMID 28977666, 30021884]; CHMP4B (BioGRID) [PMID 31586073]; CHMP4C (BioGRID) [PMID 31586073]; CIT (BioGRID) [PMID 31586073]; CKB (BioGRID) [PMID 35831314]; CLEC4D (BioGRID) [PMID 34709727]; CLEC4E (BioGRID) [PMID 34709727]; CLIC1 (IntAct/BioGRID) [PMID 26496610]; CLIC5 (HPRD) [PMID 10793131]; CLINT1 (IntAct/BioGRID) [PMID 26496610]; CLIP1 (BIND/BioGRID/HPRD) [PMID 12110184, 15572129]; CLTA (IntAct/BioGRID) [PMID 26496610]; CLTB (IntAct/BioGRID) [PMID 26496610]; CLTC (IntAct/BioGRID) [PMID 26496610]; CLUAP1 (BioGRID) [PMID 29615496]; COBL (IntAct/BioGRID) [PMID 26496610]; CORO1B (IntAct/BioGRID) [PMID 26496610, 35831314]; CORO1C (IntAct/BioGRID) [PMID 26496610]; CORO2A (IntAct/BioGRID) [PMID 26496610]; CREBBP (BioGRID) [PMID 32238831]; CSAG1 (IntAct) [PMID 32761762]; CSAG2 (IntAct) [PMID 32761762]; CSAG3 (IntAct) [PMID 32761762]; CSE1L (BioGRID) [PMID 35831314]; CSNK2B (BioGRID) [PMID 27684187].
IQGAP1 interacts with CTBP1 (IntAct) [PMID 31041561]; CTCF (BioGRID) [PMID 30459231]; CTNNB1 (IntAct/DIP/BioGRID/HPRD) [PMID 11734550, 17098867, 22519731, 22662192, 27684187]; CTSB (BIND) [PMID 16179924]; CTSD (BIND) [PMID 16179924]; CTTN (IntAct/BioGRID) [PMID 26496610, 28877994]; CUL3 (BioGRID) [PMID 35563538]; CUL7 (BioGRID) [PMID 24711643]; CXCR2 (IntAct) [PMID 21876773]; CXCR4 (BioGRID) [PMID 30948266]; CYBB (BioGRID/HPRD) [PMID 16179592]; CYBRD1 (IntAct/BioGRID) [PMID 26496610]; CYP1A1 (BioGRID) [PMID 26186194]; DAB2 (IntAct/BioGRID) [PMID 26496610]; DAPK3 (IntAct/BioGRID) [PMID 26496610]; DBN1 (IntAct/BioGRID) [PMID 26496610]; DDB1 (BioGRID) [PMID 35831314]; DDX19B (BioGRID) [PMID 26186194]; DDX39A (BioGRID) [PMID 35831314]; DDX39B (BioGRID) [PMID 32989256]; DDX3X (BioGRID) [PMID 27684187]; DDX5 (BioGRID) [PMID 27684187]; DHX15 (BioGRID) [PMID 27684187]; DIAPH1 (IntAct/BioGRID) [PMID 17620407, 24639526, 35831314]; DLST (BioGRID) [PMID 35831314].
IQGAP1 interacts with DNAJA1 (BioGRID) [PMID 22863883, 35831314]; DNM1L (IntAct/BioGRID) [PMID 29128334]; DSCAM (IntAct) [PMID 35914814]; DSG1 (IntAct/BioGRID) [PMID 26496610]; DSG2 (IntAct/BioGRID) [PMID 26496610]; DST (BioGRID) [PMID 26496610]; DTX3 (BioGRID) [PMID 33403043]; DUX4 (IntAct/BioGRID) [PMID 26816005]; DVL2 (BioGRID) [PMID 24639526, 35831314, 36398662]; DYNC1H1 (BioGRID) [PMID 35831314]; DYNC1I2 (BioGRID) [PMID 35831314]; EAF1 (BioGRID) [PMID 27684187]; ECH1 (IntAct/BioGRID) [PMID 26186194, 28514442, 29426014]; ECT2 (BioGRID) [PMID 31586073]; EEF1E1 (BioGRID) [PMID 22863883]; EFNB1 (BioGRID) [PMID 33961781]; EFTUD2 (BioGRID) [PMID 28515276]; EGFR (IntAct/BioGRID) [PMID 12577067, 19114553, 21349850]; EID1 (BioGRID) [PMID 26631746]; EIF2S3 (BioGRID) [PMID 22863883]; EIF4A3 (BioGRID) [PMID 27684187]; EIF4G1 (BioGRID) [PMID 22863883]; EPS15 (IntAct/BioGRID) [PMID 19380743, 26496610]; ERBB2 (IntAct) [PMID 21724847]; ERCC8 (BioGRID) [PMID 34581821].
IQGAP1 interacts with ESR1 (IntAct/BioGRID) [PMID 21182205, 31527615]; EZH2 (BioGRID) [PMID 36517590]; EZR (BioGRID) [PMID 10793131]; FAF1 (BioGRID) [PMID 35704671]; FBP1 (BioGRID) [PMID 32041737, 34854226]; FBXO25 (BioGRID) [PMID 20473970]; FGD5 (BioGRID) [PMID 33762435]; FHL2 (BioGRID) [PMID 35831314]; FLII (IntAct/BioGRID) [PMID 26496610]; FLNA (IntAct/BioGRID) [PMID 26496610]; FLNB (IntAct/BioGRID) [PMID 26496610]; FLOT1 (BioGRID) [PMID 34079125]; FN1 (IntAct/BioGRID) [PMID 19738201]; FNBP1 (BioGRID) [PMID 35831314]; FTO (BioGRID) [PMID 33783988]; FYTTD1 (BioGRID) [PMID 27684187]; GAPVD1 (BioGRID) [PMID 22863883]; GAS2L1 (IntAct/BioGRID) [PMID 26496610]; GGPS1 (IntAct/BioGRID) [PMID 26186194, 28514442, 33961781]; GNB2 (BioGRID) [PMID 37689310]; GOLGA4 (BioGRID) [PMID 35831314]; GOLIM4 (IntAct/BioGRID) [PMID 26496610]; GOT1 (BioGRID) [PMID 33961781]; GPS1 (IntAct/BioGRID) [PMID 30021884, 35831314]; GRB2 (IntAct/BioGRID) [PMID 12577067, 19380743].
IQGAP1 interacts with GRIA4 (HPRD) [PMID 16190873]; GRWD1 (BioGRID) [PMID 29991511]; GSK3B (BioGRID) [PMID 30711629]; GSN (IntAct/BioGRID) [PMID 26496610]; GSPT1 (BioGRID) [PMID 35831314]; GTSE1 (IntAct/BioGRID) [PMID 26496610]; H1-1 (BioGRID) [PMID 35831314]; HDAC1 (IntAct/BioGRID) [PMID 31980649]; HDAC2 (BioGRID) [PMID 35831314]; HDAC6 (BioGRID) [PMID 35676659]; HDGF (BioGRID) [PMID 35831314]; HECTD1 (BioGRID) [PMID 28073378, 33711283]; HIF1A (BioGRID) [PMID 27320910]; HNRNPA1 (BioGRID) [PMID 22863883, 35831314]; HNRNPF (BioGRID) [PMID 35831314]; HNRNPK (BioGRID) [PMID 35831314]; HNRNPL (BioGRID) [PMID 35831314]; HNRNPU (BioGRID) [PMID 35831314]; HOXB5 (BioGRID) [PMID 26186194]; HSP90AB1 (IntAct/BioGRID) [PMID 26496610]; HSPA5 (BioGRID) [PMID 22939629, 35831314]; HSPA8 (BioGRID) [PMID 32687490, 35831314]; HTRA2 (IntAct/BioGRID) [PMID 31617661]; IKBKB (IntAct) [PMID 14743216]; ILF2 (IntAct/BioGRID) [PMID 32296183].
IQGAP1 interacts with ILF3 (BioGRID) [PMID 35831314]; INF2 (IntAct/BioGRID) [PMID 26496610]; INPPL1 (BioGRID) [PMID 19380743]; INS (BioGRID) [PMID 32457219]; IPO7 (BioGRID) [PMID 27684187]; ISG15 (BioGRID) [PMID 16009940]; ITGA4 (BioGRID) [PMID 22623428]; ITPRID2 (IntAct/BioGRID) [PMID 26496610]; JUN (IntAct) [PMID 25609649]; JUP (DIP) [PMID 17098867]; KATNAL1 (IntAct) [PMID 26929214]; KATNAL2 (IntAct) [PMID 26929214]; KBTBD7 (IntAct/BioGRID) [PMID 20562859]; KCTD3 (IntAct/BioGRID) [PMID 26496610]; KDR (BioGRID/HPRD) [PMID 15217908, 19050761]; KIAA1549 (BioGRID) [PMID 18567582, 27034005, 27684187]; KIF14 (BioGRID) [PMID 31586073]; KIF23 (BioGRID) [PMID 31586073]; KIF5B (BioGRID) [PMID 35831314]; KLC1 (BioGRID) [PMID 35831314]; KRAS (BioGRID) [PMID 34079125]; LAMP1 (BioGRID) [PMID 34079125]; LAMTOR1 (BioGRID) [PMID 34079125]; LBX1 (IntAct/BioGRID) [PMID 32296183]; LCOR (IntAct) [PMID 35914814].
IQGAP1 interacts with LGALS9 (BioGRID) [PMID 31995728]; LGR4 (BioGRID) [PMID 24639526]; LIMA1 (IntAct/BioGRID) [PMID 26496610]; LIMCH1 (IntAct/BioGRID) [PMID 26496610]; LMBR1L (BioGRID) [PMID 31073040]; LMNB1 (BioGRID) [PMID 35831314]; LMO7 (IntAct/BioGRID) [PMID 26496610]; LNX1 (BioGRID) [PMID 29121065]; LRP6 (BioGRID) [PMID 24639526]; LRPPRC (BioGRID) [PMID 35831314]; LRRC31 (BioGRID) [PMID 33005030]; LRRC47 (BioGRID) [PMID 22863883, 27684187]; LRRFIP1 (IntAct/BioGRID) [PMID 26496610]; LRRFIP2 (IntAct/BioGRID) [PMID 26496610]; LRRK2 (IntAct/BioGRID) [PMID 21983832]; LUC7L2 (BioGRID) [PMID 35831314]; LUZP1 (IntAct/BioGRID) [PMID 26496610]; LYN (BioGRID) [PMID 34079125]; LZTS2 (IntAct/BioGRID) [PMID 26496610]; MAGEA4 (IntAct/BioGRID) [PMID 26186194, 28514442]; MAGI1 (IntAct) [PMID 22662192]; MAP1B (BioGRID) [PMID 35777956]; MAP2K1 (BioGRID) [PMID 24639526, 27684187, 35831314]; MAP2K2 (BioGRID) [PMID 24639526, 35831314]; MAP3K3 (IntAct) [PMID 14743216].
IQGAP1 interacts with MAPK1 (BioGRID/HPRD) [PMID 15655247, 1497021909368021]; MAPK13 (IntAct) [PMID 19135240]; MAPK14 (IntAct/BioGRID) [PMID 23602568, 26186194, 28514442, 31980649, 33961781]; MAPK3 (BioGRID) [PMID 15655247]; MARCKS (BioGRID) [PMID 34079125]; MATR3 (BioGRID) [PMID 27684187]; MCM2 (BioGRID) [PMID 25963833]; MECOM (BioGRID) [PMID 30462309]; MEI4 (IntAct/BioGRID) [PMID 32296183]; MEN1 (BioGRID/HPRD) [PMID 19079338]; MEOX2 (BioGRID) [PMID 32296183]; METTL14 (IntAct/BioGRID) [PMID 29507755]; MEX3C (IntAct) [PMID 22863774]; MISP (IntAct/BioGRID) [PMID 26496610]; MOB4 (BioGRID) [PMID 37536630]; MPRIP (IntAct/BioGRID) [PMID 26496610]; MROH6 (IntAct/BioGRID) [PMID 26496610]; MRPS26 (BioGRID) [PMID 27684187]; MST1R (IntAct/BioGRID) [PMID 35384245]; MYC (IntAct/BioGRID) [PMID 17353931, 29467282, 35013218, 36424410]; MYH1 (BioGRID) [PMID 25928398]; MYH10 (BioGRID) [PMID 22939629]; MYH9 (IntAct/BioGRID) [PMID 26496610, 35831314]; MYL1 (BioGRID) [PMID 18587628]; MYL10 (IntAct/BioGRID) [PMID 26186194, 28514442, 33961781].
IQGAP1 interacts with MYL12B (BioGRID) [PMID 33961781]; MYL3 (IntAct/BioGRID) [PMID 28514442, 33961781]; MYL4 (BioGRID) [PMID 33961781]; MYL6 (IntAct/BioGRID) [PMID 26496610, 27684187, 28514442, 33961781, 35271311]; MYL6B (IntAct/BioGRID) [PMID 21428964, 26496610, 35271311]; MYO18A (IntAct/BioGRID) [PMID 26496610]; MYO19 (IntAct/BioGRID) [PMID 26496610]; MYO1B (IntAct/BioGRID) [PMID 26496610]; MYO1C (IntAct/BioGRID) [PMID 26496610]; MYO1E (IntAct/BioGRID) [PMID 26496610]; MYO5A (IntAct/BioGRID) [PMID 26496610]; MYO5B (IntAct/BioGRID) [PMID 26496610]; MYO5C (IntAct/BioGRID) [PMID 26496610]; NAA25 (DIP) [PMID 17098867]; NAP1L5 (IntAct/BioGRID) [PMID 26186194, 28514442, 33961781]; NAPA (IntAct) [PMID 28877994]; NAPG (IntAct) [PMID 28877994]; NCAPG (BioGRID) [PMID 35831314]; NCBP2 (IntAct) [PMID 32960270]; NCKIPSD (IntAct/BioGRID) [PMID 26496610]; NDUFA9 (BioGRID) [PMID 26344197]; NEXN (IntAct/BioGRID) [PMID 26496610]; NFATC2 (IntAct/BioGRID) [PMID 21983832]; NFKB2 (IntAct) [PMID 14743216]; NFKBIB (IntAct) [PMID 14743216].
IQGAP1 interacts with NFX1 (BioGRID) [PMID 31059266]; NHLRC2 (BioGRID) [PMID 30397336]; NIN (BioGRID) [PMID 28718761]; NINL (BioGRID) [PMID 26485645]; NMI (BioGRID) [PMID 35831314]; NPHP1 (IntAct/BioGRID) [PMID 26638075]; NPHS1 (IntAct/BioGRID/HPRD) [PMID 15634346, 22662192, 25652011]; NPHS2 (IntAct) [PMID 22662192]; NRDC (BioGRID) [PMID 22294699]; NRIP1 (IntAct) [PMID 35914814]; NSD2 (BioGRID) [PMID 22028615]; NTRK1 (BioGRID) [PMID 25921289]; NUDCD1 (IntAct) [PMID 29021621]; NUDCD2 (BioGRID) [PMID 32665550]; NUMB (BioGRID) [PMID 21122105]; NUPR1 (BioGRID) [PMID 32780723]; NXF1 (BioGRID) [PMID 22658674]; OBSL1 (BioGRID) [PMID 24711643]; OFD1 (IntAct/BioGRID) [PMID 26638075]; OTX2 (IntAct/BioGRID) [PMID 32296183]; OVOL2 (BioGRID) [PMID 35896951]; OXR1 (IntAct/BioGRID) [PMID 26496610]; PABPC1 (BioGRID) [PMID 27684187, 35831314]; PACSIN3 (IntAct/BioGRID) [PMID 26496610]; PAK5 (BioGRID) [PMID 31219614].
IQGAP1 interacts with PALM2AKAP2 (IntAct/BioGRID) [PMID 26496610]; PARD6B (BioGRID) [PMID 35831314]; PARK7 (IntAct) [PMID 24947010]; PARVA (IntAct/BioGRID) [PMID 26186194, 28514442, 33961781]; PBK (BioGRID) [PMID 35831314]; PDCD4 (BioGRID) [PMID 27684187, 35831314]; PDLIM7 (BioGRID) [PMID 25416956]; PDPK1 (IntAct/BioGRID) [PMID 31980649]; PEX14 (IntAct/BioGRID) [PMID 21525035]; PHB1 (BioGRID) [PMID 27025967]; PHGDH (IntAct) [PMID 28877994]; PIAS1 (BioGRID) [PMID 34537242]; PIH1D1 (BioGRID) [PMID 28515276]; PIK3C2A (IntAct/BioGRID) [PMID 26496610]; PIK3R2 (BioGRID) [PMID 19380743]; PINK1 (BioGRID) [PMID 31300519]; PIP5K1C (IntAct) [PMID 23982733]; PKNOX2 (IntAct/BioGRID) [PMID 32296183]; PLCD1 (IntAct) [PMID 23982733]; PLEC (IntAct/BioGRID) [PMID 26496610]; PLEKHA4 (BioGRID) [PMID 31091453]; PLEKHA7 (IntAct) [PMID 28877994]; PLEKHG3 (IntAct/BioGRID) [PMID 26496610]; PODXL (IntAct) [PMID 22662192]; POLR3E (IntAct/BioGRID) [PMID 30021884].
IQGAP1 interacts with PPARGC1A (BioGRID) [PMID 17050673]; PPIE (BioGRID) [PMID 27684187]; PPME1 (BioGRID) [PMID 26499835]; PPP1CA (IntAct/BioGRID) [PMID 26496610]; PPP1CB (IntAct/BioGRID) [PMID 26496610]; PPP1CC (IntAct/BioGRID) [PMID 26496610]; PPP1R12A (IntAct/BioGRID) [PMID 26496610]; PPP1R12B (IntAct/BioGRID) [PMID 26496610]; PPP1R18 (IntAct/BioGRID) [PMID 26496610]; PPP1R9B (IntAct/BioGRID) [PMID 26496610]; PPP2R1A (BioGRID) [PMID 33961781]; PPP2R2B (IntAct/BioGRID) [PMID 19156129, 33961781]; PPP2R2C (BioGRID) [PMID 26186194]; PPP2R2D (IntAct/BioGRID) [PMID 28514442, 33961781]; PPP6R3 (BioGRID) [PMID 35831314]; PRC1 (BioGRID) [PMID 31586073]; PRDM16 (BioGRID) [PMID 30462309]; PRKACA (BioGRID/HPRD) [PMID 12938160]; PRKN (BioGRID) [PMID 35256949, 35509820]; PRNP (IntAct/BioGRID) [PMID 29791485]; PRPF8 (BioGRID) [PMID 28515276]; PRPSAP2 (BioGRID) [PMID 22863883]; PSMA1 (BioGRID) [PMID 22863883, 35831314]; PSMA2 (BioGRID) [PMID 35831314]; PSMA5 (BioGRID) [PMID 35831314].
IQGAP1 interacts with PSMB3 (BioGRID) [PMID 35831314]; PSMB4 (BioGRID) [PMID 35831314]; PSMB6 (BioGRID) [PMID 35831314]; PSMC5 (BioGRID) [PMID 35831314]; PSMD1 (BioGRID) [PMID 35831314]; PSMD10 (BioGRID) [PMID 35831314]; PSMD3 (BioGRID) [PMID 35831314]; PSMD6 (BioGRID) [PMID 35831314]; PTBP1 (BioGRID) [PMID 22863883]; PTGR2 (BioGRID) [PMID 26496610]; PTK2 (BioGRID) [PMID 24639526, 35831314]; PTPRM (BioGRID) [PMID 16380380]; PXN (BioGRID) [PMID 24639526, 35831314]; QARS1 (BioGRID) [PMID 22863883]; RAB2A (BioGRID) [PMID 34079125]; RAB35 (BioGRID) [PMID 34079125]; RABIF (BioGRID) [PMID 33961781]; RAC1 (IntAct/BioGRID/HPRD) [PMID 8670801, 8702968, 8798539, 9535855, 12110184, 18809683 and 10 more]; RAC2 (BioGRID) [PMID 31871319]; RAC3 (BioGRID) [PMID 31871319, 35271311]; RAF1 (BioGRID) [PMID 36244648]; RAI14 (IntAct/BioGRID) [PMID 26496610]; RAP1A (IntAct/BioGRID) [PMID 26496610]; RBBP7 (BioGRID) [PMID 35831314]; RCC2 (BioGRID) [PMID 25074804].
IQGAP1 interacts with RECQL4 (BioGRID) [PMID 29229926]; RHOA (BioGRID) [PMID 31871319]; RHOB (BioGRID) [PMID 31871319, 34079125]; RHOC (IntAct/BioGRID) [PMID 17620407, 31871319]; RHOD (BioGRID) [PMID 31871319]; RHOF (BioGRID) [PMID 31871319]; RHOG (BioGRID) [PMID 31871319]; RHOJ (BioGRID) [PMID 31871319]; RHOQ (BioGRID) [PMID 31871319]; RHOU (BioGRID) [PMID 31871319]; RHOV (BioGRID) [PMID 31871319]; RIOK1 (BioGRID) [PMID 21081503]; RIPK3 (IntAct) [PMID 14743216]; RMC1 (BioGRID) [PMID 33144569]; RMDN2 (IntAct/BioGRID) [PMID 30021884]; RNASEL (IntAct) [PMID 20875083]; RNF113A (BioGRID) [PMID 35819319]; RNF146 (IntAct) [PMID 21799911]; RNF2 (BioGRID) [PMID 24457600]; RO60 (BioGRID) [PMID 35831314]; RPA1 (BioGRID) [PMID 24332808]; RPA2 (BioGRID) [PMID 24332808]; RPA3 (BioGRID) [PMID 24332808]; RPL14 (BioGRID) [PMID 27684187]; RPL18 (BioGRID) [PMID 27684187].
IQGAP1 interacts with RPL3 (BioGRID) [PMID 27684187]; RPL4 (BioGRID) [PMID 27684187]; RPLP0 (BioGRID) [PMID 22863883]; RPN1 (IntAct) [PMID 28877994]; RPRD1B (IntAct) [PMID 28877994]; RPS13 (BioGRID) [PMID 27684187]; RPS14 (BioGRID) [PMID 27684187]; RPS6KB2 (BioGRID) [PMID 25324306]; RPS6KC1 (IntAct/BioGRID) [PMID 26496610]; RPS9 (BioGRID) [PMID 27684187]; RPSA (IntAct) [PMID 28877994]; RPTOR (BioGRID) [PMID 22328503]; RRBP1 (IntAct) [PMID 28877994]; RSPRY1 (IntAct) [PMID 28877994]; RUFY1 (BioGRID) [PMID 36282215]; RUVBL1 (BioGRID) [PMID 22863883, 35831314]; RUVBL2 (BioGRID) [PMID 35831314]; RYBP (IntAct) [PMID 34316702]; S100A2 (BioGRID) [PMID 33961781]; S100B (BioGRID/HPRD) [PMID 12377780, 33961781]; S100P (BioGRID) [PMID 33961781]; SAFB (IntAct) [PMID 28877994]; SAP18 (BioGRID) [PMID 27684187]; SCYL1 (IntAct/BioGRID) [PMID 32707033]; SDC4 (IntAct) [PMID 28877994].
IQGAP1 interacts with SDHB (BioGRID) [PMID 22939629]; SEC13 (IntAct) [PMID 28877994]; SEC16A (IntAct/BioGRID) [PMID 26496610]; SEC23A (IntAct) [PMID 28877994]; SEC23B (IntAct) [PMID 28877994]; SEC24C (IntAct) [PMID 28877994]; SEH1L (IntAct) [PMID 28877994]; SEMA7A (IntAct) [PMID 28877994]; SEPHS1 (IntAct) [PMID 28877994]; SEPTIN2 (IntAct) [PMID 28877994]; SEPTIN7 (IntAct) [PMID 28877994]; SERPINH1 (IntAct) [PMID 28877994]; SET (IntAct) [PMID 28877994]; SETD1A (IntAct) [PMID 28877994]; SF1 (IntAct) [PMID 28877994]; SFPQ (IntAct) [PMID 28877994]; SGF29 (IntAct) [PMID 28877994]; SGTA (IntAct) [PMID 28877994]; SH3GL1 (IntAct) [PMID 28877994]; SH3KBP1 (IntAct) [PMID 28877994]; SHC1 (IntAct/BioGRID) [PMID 19380743, 20075861]; SHKBP1 (IntAct) [PMID 28877994]; SIK2 (BioGRID) [PMID 33947818]; SIPA1 (IntAct/BioGRID) [PMID 26496610]; SIPA1L1 (IntAct/BioGRID) [PMID 26496610].
IQGAP1 interacts with SIPA1L3 (IntAct/BioGRID) [PMID 26496610, 28877994]; SIRT7 (BioGRID) [PMID 22586326]; SLBP (IntAct) [PMID 28877994]; SMC2 (BioGRID) [PMID 35831314]; SMC3 (IntAct/BioGRID) [PMID 26496610, 31010829]; SMN1 (IntAct) [PMID 28877994]; SMN2 (IntAct) [PMID 28877994]; SMTN (IntAct) [PMID 28877994]; SMURF1 (BioGRID) [PMID 28469997]; SNRNP70 (IntAct/BioGRID) [PMID 28877994, 29802200]; SNRPD1 (BioGRID) [PMID 35831314]; SNRPD2 (BioGRID) [PMID 35831314]; SNW1 (IntAct/BioGRID) [PMID 20467437, 27684187, 28877994]; SNX9 (IntAct) [PMID 28877994]; SOD1 (IntAct/BioGRID) [PMID 29128334]; SORBS1 (IntAct) [PMID 28877994]; SORBS2 (IntAct/BioGRID) [PMID 26496610, 28877994]; SOX2 (BioGRID) [PMID 34732716]; SPAG9 (BioGRID) [PMID 35831314]; SPECC1 (IntAct/BioGRID) [PMID 26496610]; SPECC1L (IntAct/BioGRID) [PMID 26496610]; SPINT1 (IntAct) [PMID 28877994]; SPTAN1 (IntAct/BioGRID) [PMID 26496610, 28877994]; SPTBN1 (IntAct/BioGRID) [PMID 26496610, 28877994]; SPTBN2 (IntAct/BioGRID) [PMID 26496610].
IQGAP1 interacts with SQSTM1 (IntAct/BioGRID) [PMID 28877994, 30581152]; SRC (IntAct/BioGRID) [PMID 19050761, 28877994]; SRPK1 (BioGRID) [PMID 27684187]; SRRM2 (IntAct/BioGRID) [PMID 27684187, 28877994]; SRRT (IntAct) [PMID 28877994]; SRSF10 (BioGRID) [PMID 27684187]; SRSF6 (BioGRID) [PMID 27684187]; SSH2 (IntAct/BioGRID) [PMID 26496610]; SSR1 (IntAct) [PMID 28877994]; STAG2 (BioGRID) [PMID 31010829]; STAU1 (IntAct/BioGRID/HPRD) [PMID 15121898, 23125841, 27684187, 30948266]; STIP1 (BioGRID) [PMID 33239621]; STK4 (IntAct) [PMID 23386615]; STOML2 (IntAct) [PMID 28877994]; STON2 (IntAct) [PMID 28877994]; STX17 (BioGRID) [PMID 33961781]; SUMO2 (BioGRID) [PMID 32786267]; SVIL (IntAct/BioGRID) [PMID 26496610]; SYNCRIP (BioGRID) [PMID 22863883]; SYNPO (IntAct/BioGRID) [PMID 26496610]; TAF6 (BioGRID) [PMID 35831314]; TEPSIN (IntAct/BioGRID) [PMID 32296183]; TES (IntAct/BioGRID) [PMID 26496610, 28378594]; TEX101 (IntAct/BioGRID) [PMID 30097533]; TFIP11 (BioGRID) [PMID 27684187].
IQGAP1 interacts with TFRC (BioGRID) [PMID 34709727]; TGFBR2 (BioGRID) [PMID 23454766]; THRAP3 (BioGRID) [PMID 35831314]; TIPARP (BioGRID) [PMID 35439318]; TJP2 (IntAct/BioGRID) [PMID 26496610]; TMOD1 (IntAct/BioGRID) [PMID 26496610]; TMOD3 (IntAct/BioGRID) [PMID 26496610]; TNFRSF10D (IntAct) [PMID 17353931]; TNNC2 (BioGRID) [PMID 33961781]; TOP3B (BioGRID) [PMID 34329467, 34709727]; TP53 (BioGRID) [PMID 23443559]; TPM1 (IntAct/BioGRID) [PMID 26496610]; TPM2 (IntAct/BioGRID) [PMID 26496610]; TPM3 (IntAct/BioGRID) [PMID 26496610]; TPM4 (IntAct/BioGRID) [PMID 26496610]; TPRN (IntAct/BioGRID) [PMID 26496610]; TRAP1 (BioGRID) [PMID 26344197]; TRIM25 (BioGRID) [PMID 29117863]; TRIM28 (BioGRID) [PMID 29955894]; TRIM33 (BioGRID) [PMID 36261009]; TRIM37 (BioGRID) [PMID 33194618]; TRIM67 (BioGRID) [PMID 36215168]; TRIOBP (IntAct/BioGRID) [PMID 26496610]; TRIP4 (BioGRID) [PMID 27684187]; TRPC4AP (IntAct/BioGRID) [PMID 28514442, 33961781].
IQGAP1 interacts with TSG101 (IntAct/BioGRID/HPRD) [PMID 17853893]; TUBA1B (BioGRID) [PMID 35831314]; TUBGCP3 (BioGRID) [PMID 23443559]; TWF1 (IntAct/BioGRID) [PMID 26496610]; U2AF2 (BioGRID) [PMID 26641092, 35831314]; UBA2 (BioGRID) [PMID 35831314]; UBASH3B (BioGRID) [PMID 19380743]; UBE2I (BioGRID) [PMID 19596686]; UBE2L6 (BioGRID) [PMID 27684187]; UBE2M (BioGRID) [PMID 28581483]; UQCRQ (BioGRID) [PMID 26344197]; USP14 (BioGRID) [PMID 30425250]; USP15 (BioGRID) [PMID 35831314]; USP46 (IntAct/BioGRID) [PMID 19615732]; USP7 (BioGRID) [PMID 26344197]; VARS1 (BioGRID) [PMID 35831314]; VASP (BioGRID) [PMID 21451103]; VAT1 (BioGRID) [PMID 35831314]; VCAM1 (IntAct/BioGRID) [PMID 19738201, 22623428]; VCP (BioGRID) [PMID 23443559, 28970065]; VDAC2 (BioGRID) [PMID 31536960]; VIM (BioGRID) [PMID 35831314]; VIRMA (BioGRID) [PMID 29507755]; VMP1 (IntAct/BioGRID) [PMID 30833792]; VPS18 (BioGRID) [PMID 27684187].
IQGAP1 interacts with WASL (BioGRID) [PMID 24639526, 35831314]; WDR1 (IntAct/BioGRID) [PMID 26496610]; WDR3 (BioGRID) [PMID 26344197]; WDR5 (BioGRID) [PMID 33022573, 35831314]; WWP2 (BioGRID) [PMID 31048545]; XPOT (BioGRID) [PMID 35831314]; YAP1 (IntAct/BioGRID) [PMID 21376238, 27684187]; YBX1 (BioGRID) [PMID 27684187]; YWHAE (BioGRID) [PMID 35831314]; YWHAG (BioGRID) [PMID 35831314]; YWHAH (BioGRID) [PMID 27684187]; YWHAQ (BioGRID) [PMID 15161933, 35831314]; YWHAZ (IntAct) [PMID 15161933]; ZBTB18 (IntAct) [PMID 35800763]; ZBTB20 (IntAct/BioGRID) [PMID 26496610]; ZBTB38 (BioGRID) [PMID 29490077]; ZBTB7A (BioGRID) [PMID 26446488]; ZC3H18 (BioGRID) [PMID 29298432]; ZDHHC5 (IntAct/BioGRID) [PMID 26496610, 31402609]; ZRANB1 (BioGRID) [PMID 35944360].
IQGAP1 is in a complex with ACTB (CORUM) [PMID 17620012]; APC (CORUM) [PMID 15572129, 17126424]; API5 (CORUM) [PMID 17620012]; C1QBP (CORUM) [PMID 17620012]; CDC42 (CORUM) [PMID 15572129]; CKB (CORUM) [PMID 17620012]; CLIP1 (CORUM) [PMID 15572129]; CXCR2 (CORUM) [PMID 21876773]; DDX39A (CORUM) [PMID 17620012]; DIAPH1 (CORUM) [PMID 24639526]; DVL2 (CORUM) [PMID 24639526]; EMD (CORUM) [PMID 17620012]; H1-1 (CORUM) [PMID 17620012]; HDGF (CORUM) [PMID 17620012]; HNRNPK (CORUM) [PMID 17620012]; HNRNPL (CORUM) [PMID 17620012]; HNRNPU (CORUM) [PMID 17620012]; ILF3 (CORUM) [PMID 17620012]; LEMD3 (CORUM) [PMID 17620012]; LGR4 (CORUM) [PMID 24639526]; LMNB1 (CORUM) [PMID 17620012]; LSM8 (CORUM) [PMID 17620012]; MAP2K1 (CORUM) [PMID 24639526]; MAP2K2 (CORUM) [PMID 24639526]; NMI (CORUM) [PMID 17620012].
IQGAP1 is in a complex with PDCD4 (CORUM) [PMID 17620012]; PTK2 (CORUM) [PMID 24639526]; PXN (CORUM) [PMID 24639526]; RAC1 (CORUM) [PMID 15572129]; RBL2 (CORUM) [PMID 17620012]; RSPO3 (CORUM) [PMID 24639526]; SNRPD1 (CORUM) [PMID 17620012]; THRA (CORUM) [PMID 17620012]; TUBA1A (CORUM) [PMID 17126424]; TUBG1 (CORUM) [PMID 17126424]; WASL (CORUM) [PMID 24639526]; YWHAE (CORUM) [PMID 17620012]; YWHAQ (CORUM) [PMID 17620012].